Organism: Homo sapiens
Source: GenCC gene-disease validity submissions

Genes (1):
- SEMA3E (semaphorin 3E): moderate (autosomal dominant, PanelApp Australia) PMID:15235037 PMID:31464029

Disease: CHD7-related CHARGE syndrome
Identifier: MONDO:1010178
